HCC56
Homo sapiens, Harmonizome dataset DepMap CRISPR Gene Dependency

cell line derived from large_intestine (Cancer Cell Line Encyclopedia)

Link: https://depmap.org/portal/cell_line/ACH-000467
Set type: cell line
Association: gene-cell line associations by sensitivity of cell line to gene knockdown
Measurement: relative cell proliferation

Genes (526):
CASP7, PSTPIP1, MAPK7, ASCL2, KDM6A, CDX1, FHL2, SLC9D1, SATB2, TOX3, PPP1R3D, MOB2, MAP3K2, MPZL2, HOXA7, LUM, CDX2, FSTL4, NDRG4, SH2D4B, ELOVL4, OR52N1, KCNQ2, SRRM5, ADPRHL1,
KNCN, APCDD1L, RNF14, PIGM, ZBTB40, INKA1, SMIM8, FBXW2, MAP6D1, OGFR, MIF4GD, AKIP1, OR6A2, ROBO4, GLIS2, EXOC3L1, RENBP, ARHGDIA, FREY1, CKMT2, KAT6A, KCNH6, PGPEP1, CMTM2, KLHL34,
ARL11, CENPU, GATD1, PHLDA2, DIAPH1, IL17C, RECQL5, PSME1, LAMP1, ADD3, MYL9, CFAP20DC, TDRD10, MTHFD2L, CERS6, DCLK1, ASH1L, PDZK1IP1, UQCC4, OR5P2, HNF1A, C11orf21, CD46, PDHA1, FBXO7,
BOD1L1, WNT10B, OR10G4, RPUSD1, RGS19, CCL4, GSTM1, UPF3A, SLC35D3, ELK1, PACS2, MAP2K5, PHF8, RREB1, CCND2, NSFL1C, PLIN4, RBFA, PCDH9, CRISPLD1, LIPJ, GAS6, RRAGD, TM4SF4, C2orf66,
NME4, GATA6, NMNAT2, PTRH1, OR1M1, BCL2L10, RABAC1, PDE6A, SFI1, NOS2, FBXL22, ZNF747, CLDN19, ZNF136, NCOA6, SCT, SMAD4, TOM1, TMPRSS6, DIAPH2, TRAF7, NLRP7, PIGL, NOMO2, DST,
NHERF4, BLM, CDK13, ELL3, TMEM18, TRIM68, DGKE, BORCS6, RRAS, CEMIP, ARPIN, DACH1, EXOG, NUP37, VILL, KRT24, ZNF35, ENAM, CELSR3, LLGL2, FBXO48, GPBP1L1, AAAS, KRTAP5-9, PSAT1,
RTL3, LTF, OR2M2, AMBN, SAFB2, AGR2, CALML6, GZMM, GLTPD2, VAMP4, MPV17, SLIT2, MTA2, CDH24, ADAD2, C11orf91, RNF186, ATP2B1, ZNF367, USF2, ITPR1, IGSF9, SHE, PLEKHN1, TCF7L2,
RTP1, OR52N5, STRBP, COLGALT2, LCN8, HOGA1, ZGPAT, NID1, FOXRED1, SFRP4, ZMYM2, ANXA10, CYLD, G3BP1, PRKD3, ZNF223, WBP1L, ZNF638, OR10G7, OR2A25, TOLLIP, OR7G3, MRM3, SPATA25, SLC25A19,
RAF1, CRAMP1, HK1, ACP4, JSRP1, MRPL13, POLM, CMKLR1, IFNA14, FLT3LG, SPATS2L, ASPG, LCN9, KDM5C, GUCA2A, SLC36A2, SACK1D, UBR2, TICAM2, NAT2, ATP2B2, PRSS33, CXCR1, OR2C3, SYNDIG1L,
STOM, MKLN1, SFMBT1, ZNF655, CLEC4C, MBD3, EBPL, OPRL1, AGRP, SLC9A5, GUCY2D, SURF1, DUSP23, ECPAS, MTERF3, SLC26A2, NOSTRIN, CYP27C1, GDA, THEM5, FERMT1, YPEL4, SNAI3, LCE4A, TKTL1,
OR52E4, SPSB3, APRT, USP44, OR4A16, TRIM29, CATSPERE, ADCY7, MINDY2, MRPS18C, NR2C2, HNRNPA0, HCCS, MAPK8IP3, SLC6A16, COX18, YIPF2, NEBL, TTC7A, ST14, ZC3H4, CNGA2, BET1L, APOC2, GRSF1,
CALR3, SKIC2, MPZL1, NDUFV2, CCDC9B, FAM76A, RAB20, MRPL2, UBFD1, ATP6V0E2, SOX9, CHLSN, BMF, NUP62CL, ZIK1, RPEL1, KLLN, BRPF1, PTGDR2, NFATC4, CST4, CWF19L1, KLHL1, MADCAM1, COMMD1,
BTBD6, AP1B1, CEP43, NDUFB2, WNT5B, EPS15L1, FUNDC1, WFDC10A, NEUROG1, NEK6, ZBTB7A, HMGN3, FAM47B, GADD45GIP1, ID2, ZNF236, ABCC3, CMTM1, AMFR, PHEX, OR8H2, CXCL17, GATC, CCDC34, JMJD8,
EBF4, SQLE, EFEMP1, CR1L, XXYLT1, CORIN, SYNC, CSPP1, ASTE1, KLK7, DTWD2, KBTBD2, TIGD5, JPT2, MGAT3, KCNB2, LBX2, MAP7D2, KRTAP4-5, EMP2, METTL5, APOOL, CEP19, PLCD4, UBE2V2,
TMEM198, NKAIN4, SNX19, ASH2L, SIX3, GRHL2, SFTA2, NARS2, FNDC1, CDCA3, CLPS, PCDHB10, ABLIM3, CASP14, ZFP57, GPR180, KRT28, MANF, EIF2AK4, TSSK2, AP3S2, NDUFS3, PIGZ, FBXL14, GOLGB1,
NDUFC1, NKIRAS2, AGT, ZNF263, UBE2D4, CHD5, AKT2, CD320, NDUFB5, C6orf120, DOT1L, RPRD2, OLAH, ANKRD39, PFN3, ALOX15, GOLGA4, PPP6R1, COA6, SLC38A12, ZNF689, EIF3K, MRPL51, IRS2, GPRIN3,
WDR53, ACTC1, DOK7, CXXC1, IRGM, SLC25A22, PSG5, RING1, RBM38, PHF2, FURIN, NDUFB11, LMTK3, PET117, HES6, KIAA1671, IFFO1, RIPPLY1, SLC9A9, SLC66A1, ADGRB1, OR10H3, VAMP3, KEAP1, EZH2,
LYG2, PTAR1, SAMD4B, FRZB, CTSV, MAGEA6, SDHA, GNPDA2, MPDU1, UTF1, FLG, MRPL42, CFDP1, TXNDC12, TSTD1, SCUBE1, SCARF1, GPSM3, KCNRG, INSR, LMO1, PLAA, MRPL46, MICAL3, TFAP2D,
CRACD, PODXL, RAB11B, S100A5, SET, SNX10, TMEM52B, ARMC10, THAP6, POLG2, CHODL, ZBTB8B, KDM3B, RGS6, DLD, LYPD2, CLN5, ACAD9, TOB1, GPR25, SH3BP5L, COG7, C1QTNF9, DHRS1, ITPKA,
IL40, MTARC1, B3GNT3, SLC25A10, GRK6, NTS, SMTN, USP47, TMPRSS11D, HAPLN2, ARMCX4, PSME3, ENOSF1, SLC27A3, PCNX2, ZKSCAN7, CRY1, UQCR11, CENPP, SMIM1, D2HGDH, SEC16B, KIAA1143, TAF13, TRIP6,
MEAF6, EEF1AKMT2, MRPL40, TRAPPC13, ASIC5, TSPAN17, COX10, UQCR10, OR51S1, RAPGEFL1, AQP12B, MTRF1L, TFAP4, PROCA1, SHISAL2A, CFAP107, RNASE10, FUCA2, ACADS, MESP2, DENND4C, PAXX, STXBP3, PILRA, SH3GL3,
CPNE7
